Chronic Hepatitis
Rattus norvegicus, Rat Genome Database disease ontology annotations

INFLAMMATION of the LIVER with ongoing hepatocellular injury for 6 months or more, characterized by NECROSIS of HEPATOCYTES and inflammatory cell (LEUKOCYTES) infiltration. Chronic hepatitis can be caused by viruses, medications, autoimmune diseases, and other unknown factors.

Identifier: DOID:9008510
Synonyms: chronic active hepatitis; chronic persistent hepatitis; cryptogenic chronic hepatitis
Parent terms: is a hepatitis
Child terms with annotated genes: drug-induced hepatitis (5); autoimmune hepatitis (42); Chronic Hepatitis C (91); Chronic Hepatitis B (65)
Evidence codes: IEP expression pattern; ISO sequence orthology

Genes annotated directly (30):
- Tgfb1 (transforming growth factor, beta 1): ISO from CTD PMID:22879914
- Cp (ceruloplasmin): ISO from CTD PMID:25053573
- Sod1 (superoxide dismutase 1): ISO from CTD PMID:25053573
- Phka2 (phosphorylase kinase regulatory subunit alpha 2): ISO from ClinVar PMID:10330341
- Vwf (von Willebrand factor): ISO PMID:25715487
- Krt19 (keratin 19): ISO from CTD PMID:22879914
- Stat3 (signal transducer and activator of transcription 3): ISO from CTD PMID:22879914
- Smad2 (SMAD family member 2): ISO from CTD PMID:22879914
- Gpx1 (glutathione peroxidase 1): ISO from CTD PMID:25053573
- Ccs (copper chaperone for superoxide dismutase): ISO from CTD PMID:25053573
- Kit (KIT proto-oncogene receptor tyrosine kinase): IEP PMID:24331700
- Nos2 (nitric oxide synthase 2): ISO PMID:21947361
- Plat (plasminogen activator, tissue type): ISO PMID:1909901
- Krt7 (keratin 7): ISO from CTD PMID:22879914
- Shc1 (SHC adaptor protein 1): IEP PMID:15375560
- Pik3cd (phosphatidylinositol-4,5-bisphosphate 3-kinase, catalytic subunit delta): ISO from ClinVar PMID:28492532
- Mir21 (microRNA 21): ISO PMID:21749846
- Cox17 (cytochrome c oxidase copper chaperone COX17): ISO from CTD PMID:25053573
- Atp7a (ATPase copper transporting alpha): ISO from CTD PMID:25053573
- Commd1 (copper metabolism domain containing 1): ISO from CTD PMID:22879914
- Acta2 (actin alpha 2, smooth muscle): ISO from CTD PMID:22879914
- Mt1a (metallothionein 1a): ISO from CTD PMID:25053573
- Atox1 (antioxidant 1 copper chaperone): ISO from CTD PMID:25053573
- Mki67 (marker of proliferation Ki-67): ISO from CTD PMID:22879914
- Dmd (dystrophin): ISO from ClinVar PMID:16770791
- Hgf (hepatocyte growth factor): ISO from CTD PMID:22879914
- Met (MET proto-oncogene, receptor tyrosine kinase): ISO from CTD PMID:22879914 | severity, ISO PMID:8778194
- Casp3 (caspase 3): ISO from CTD PMID:22879914
- Cat (catalase): ISO from CTD PMID:25053573
- Gnmt (glycine N-methyltransferase): ISO from CTD PMID:19146867

Further genes annotated to more specific terms (141):
- Abca1 (ATP binding cassette subfamily A member 1)
- Abcb11 (ATP binding cassette subfamily B member 11)
- Abcb1a (ATP binding cassette subfamily B member 1A)
- Abcc2 (ATP binding cassette subfamily C member 2)
- Ace (angiotensin I converting enzyme)
- Adar (adenosine deaminase, RNA-specific)
- Adipoq (adiponectin, C1Q and collagen domain containing)
- Aicda (activation-induced cytidine deaminase)
- Aldob (aldolase, fructose-bisphosphate B)
- Ang (angiogenin)
- Apoa1 (apolipoprotein A1)
- Apoe (apolipoprotein E)
- Aurka (aurora kinase A)
- Birc3 (baculoviral IAP repeat-containing 3)
- C1s (complement C1s)
- C2 (complement C2)
- Ccl2 (C-C motif chemokine ligand 2)
- Ccl5 (C-C motif chemokine ligand 5)
- Ccn2 (cellular communication network factor 2)
- Ccnd1 (cyclin D1)
- Ccnd2 (cyclin D2)
- Ccr5 (C-C motif chemokine receptor 5)
- Cd163 (CD163 molecule)
- Cd1d1 (CD1d1 molecule)
- Cd209d (CD209d molecule)
- Cd226 (CD226 molecule)
- Cd274 (CD274 molecule)
- Cemip2 (cell migration inducing hyaluronidase 2)
- Cldn1 (claudin 1)
- Clec4m (C-type lectin domain family 4 member M)
- Cpt1a (carnitine palmitoyltransferase 1A)
- Crp (C-reactive protein)
- Ctla4 (cytotoxic T-lymphocyte-associated protein 4)
- Cxcl1 (C-X-C motif chemokine ligand 1)
- Cxcl10 (C-X-C motif chemokine ligand 10)
- Cxcl3 (C-X-C motif chemokine ligand 3)
- Cyp27b1 (cytochrome P450, family 27, subfamily b, polypeptide 1)
- Cyp2d3 (cytochrome P450, family 2, subfamily d, polypeptide 3)
- Cyp2d4 (cytochrome P450, family 2, subfamily d, polypeptide 4)
- Cyp2e1 (cytochrome P450, family 2, subfamily e, polypeptide 1)
- Dnase1 (deoxyribonuclease 1)
- Eif2ak3 (eukaryotic translation initiation factor 2 alpha kinase 3)
- F2 (coagulation factor II, thrombin)
- Fas (Fas cell surface death receptor)
- Faslg (Fas ligand)
- Foxp3 (forkhead box P3)
- Ggt1 (gamma-glutamyltransferase 1)
- Gpt (glutamic--pyruvic transaminase)
- Gpt2 (glutamic--pyruvic transaminase 2)
- Gstm1 (glutathione S-transferase mu 1)
- Gstt1 (glutathione S-transferase theta 1)
- Hmgcr (3-hydroxy-3-methylglutaryl-CoA reductase)
- Hp (haptoglobin)
- Hras (HRas proto-oncogene, GTPase)
- Ido1 (indoleamine 2,3-dioxygenase 1)
- Ifna2 (interferon alpha 2)
- Ifng (interferon gamma)
- Ifnl1 (interferon, lambda 1)
- Ifnl3 (interferon, lambda 3)
- Igf2 (insulin-like growth factor 2)
- Il10 (interleukin 10)
- Il12a (interleukin 12A)
- Il12b (interleukin 12B)
- Il13 (interleukin 13)
- Il17d (interleukin 17D)
- Il18 (interleukin 18)
- Il1rl1 (interleukin 1 receptor-like 1)
- Il2 (interleukin 2)
- Il21 (interleukin 21)
- Il22 (interleukin 22)
- Il27 (interleukin 27)
- Il33 (interleukin 33)
- Il4 (interleukin 4)
- Il5 (interleukin 5)
- Il6 (interleukin 6)
- Il9 (interleukin 9)
- Isg15 (ISG15 ubiquitin-like modifier)
- Itgb6 (integrin subunit beta 6)
- Itih4 (inter-alpha-trypsin inhibitor heavy chain 4)
- Jak1 (Janus kinase 1)
- Keap1 (Kelch-like ECH-associated protein 1)
- Kir3dl1 (killer cell immunoglobulin like receptor, three Ig domains and long cytoplasmic tail 1)
- Klrc1 (killer cell lectin like receptor C1)
- Klrk1 (killer cell lectin like receptor K1)
- Krt18 (keratin 18)
- Krt8 (keratin 8)
- Lep (leptin)
- Lepr (leptin receptor)
- Lgals3 (galectin 3)
- Lpar1 (lysophosphatidic acid receptor 1)
- Mbl2 (mannose binding lectin 2)
- Mir107 (microRNA 107)
- Mir122 (microRNA 122)
- Mir146a (microRNA 146a)
- Mir155 (microRNA 155)
- Mir22 (microRNA 22)
- Mir223 (microRNA 223)
- Mpl (MPL proto-oncogene, thrombopoietin receptor)
- Mx1 (MX dynamin like GTPase 1)
- Ncr1 (natural cytotoxicity triggering receptor 1)
- Ncr3 (natural cytotoxicity triggering receptor 3)
- Nfkb1 (nuclear factor kappa B subunit 1)
- Nfkbia (NFKB inhibitor alpha)
- Pdcd1 (programmed cell death 1)
- Pdcd1lg2 (programmed cell death 1 ligand 2)
- Pdia3 (protein disulfide isomerase family A, member 3)
- Plau (plasminogen activator, urokinase)
- Ppara (peroxisome proliferator activated receptor alpha)
- Ppp1r15a (protein phosphatase 1, regulatory subunit 15A)
- Prdm1 (PR/SET domain 1)
- Prdx5 (peroxiredoxin 5)
- Prf1 (perforin 1)
- RT1-Ba (RT1 class II, locus Ba)
- RT1-Bb (RT1 class II, locus Bb)
- RT1-Db1 (RT1 class II, locus Db1)
- RT1-Ha (RT1 class II, locus Ha)
- RT1-Hb-ps1 (RT1 class II, locus Hb, pseudogene 1)
- Slc11a1 (solute carrier family 11 member 1)
- Slc6a4 (solute carrier family 6 member 4)
- Smad4 (SMAD family member 4)
- Spp1 (secreted phosphoprotein 1)
- Stat2 (signal transducer and activator of transcription 2)
- Stat4 (signal transducer and activator of transcription 4)
- Sting1 (stimulator of interferon response cGAMP interactor 1)
- Tap1 (transporter 1, ATP binding cassette subfamily B member)
- Tert (telomerase reverse transcriptase)
- Tlr2 (toll-like receptor 2)
- Tlr3 (toll-like receptor 3)
- Tlr4 (toll-like receptor 4)
- Tlr9 (toll-like receptor 9)
- Tnf (tumor necrosis factor)
- Tnfaip3 (TNF alpha induced protein 3)
- Tnfrsf1a (TNF receptor superfamily member 1A)
- Tnfsf13b (TNF superfamily member 13b)
- Ube2l3 (ubiquitin-conjugating enzyme E2L 3)
- Usp18 (ubiquitin specific peptidase 18)
- Vdr (vitamin D receptor)
- Vegfa (vascular endothelial growth factor A)
- Xrcc1 (X-ray repair cross complementing 1)
- Zc3h12a (zinc finger CCCH type containing 12A)
- Zfhx3 (zinc finger homeobox 3)
